Organism: Mus musculus
Source: Mouse Genome Informatics, Mammalian Phenotype annotations of single-gene genotypes

Genes whose perturbation gives this phenotype (20):
- Arx (aristaless related homeobox): Arx<tm5Kki>/Y PMID:28602636; Arx<tm4Kki>/Y PMID:28602636
- Cdkl5 (cyclin dependent kinase like 5): Cdkl5<tm1.1Joez>/Y PMID:23236174
- Cntnap2 (contactin associated protein-like 2): Cntnap2<tm1Pele>/Cntnap2<tm1Pele> PMID:21962519
- Crtc1 (CREB regulated transcription coactivator 1): Crtc1<Gt(XK522)Byg>/Crtc1<Gt(XK522)Byg> PMID:22592058
- Dlgap4 (DLG associated protein 4): Dlgap4<Gt(XH723)Byg>/Dlgap4<Gt(XH723)Byg> PMID:30664629
- Eid1 (EP300 interacting inhibitor of differentiation 1): Eid1<em1Gpt>/Eid1<em1Gpt> PMID:30926163
- Elfn2 (leucine rich repeat and fibronectin type III, extracellular 2): Elfn2<tm1(KOMP)Vlcg>/Elfn2<tm1(KOMP)Vlcg> PMID:31485013
- Fmr1 (fragile X messenger ribonucleoprotein 1): Fmr1<tm1Cgr>/Y PMID:19016890
- Grin1 (glutamate receptor, ionotropic, NMDA1 (zeta 1)): Grin1<tm1Bhk>/Grin1<tm1Bhk> PMID:10481908
- Grin2b (glutamate receptor, ionotropic, NMDA2B (epsilon 2)): Grin2b<tm1.1(Grin2a)Bjha>/Grin2b<tm1.1(Grin2a)Bjha> PMID:22153375
- Iqsec2 (IQ motif and Sec7 domain 2): Iqsec2<em1Csbg>/Iqsec2<+> PMID:31439632
- Lrfn2 (leucine rich repeat and fibronectin type III domain containing 2): Lrfn2<tm1.1Jaru>/Lrfn2<tm1.1Jaru> PMID:28604739
- Maged1 (MAGE family member D1): Maged1<tm1Tnab>/Y PMID:22457503; Maged1<tm1Tnab>/Maged1<tm1Tnab> PMID:22457503; Maged1<tm1Tnab>/Maged1<+> PMID:22457503
- Map6 (microtubule-associated protein 6): Map6<tm1Job>/Map6<tm1Job> PMID:12231625; Map6<tm1Job>/Map6<+> PMID:23002183; Map6<tm1Job>/Map6<tm1Job> PMID:23002183
- Pak2 (p21 (RAC1) activated kinase 2): Pak2<Gt(OST104058)Lex>/Pak2<+> PMID:30134165
- Pianp (PILR alpha associated neural protein): Pianp<tm1d(KOMP)Wtsi>/Pianp<tm1d(KOMP)Wtsi> PMID:31511635
- Shank3 (SH3 and multiple ankyrin repeat domains 3): Shank3<tm2Gfng>/Shank3<tm2Gfng> PMID:21423165
- Slc6a4 (solute carrier family 6 (neurotransmitter transporter, serotonin), member 4): Slc6a4<tm1Kpl>/Slc6a4<tm1Kpl> PMID:19016890; Slc6a4<tm2.1Rbl>/Slc6a4<tm2.1Rbl> PMID:22431635
- Syngap1 (synaptic Ras GTPase activating protein 1 homolog (rat)): Syngap1<tm1Rlh>/Syngap1<+> PMID:19145222
- Tcf4 (transcription factor 4): Tcf4<tm1Zhu>/Tcf4<+> PMID:27568567

Phenotype: social withdrawal
reclusive behavior; the tendency to refrain from participating in social situations and to seek isolation
Identifier: MP:0001361
Parent terms: is a decreased social investigation
